Cell type: B cell, Salivary gland
Species: Homo sapiens
Database: CellMarker 2.0
Cell Ontology: CL:0000236
Papers: The histopathology of labial salivary glands in primary Sjogren's syndrome: focusing on follicular helper T cells in the inflammatory infiltrates. Mediators of inflammation 2014 (PMID 25177110) | The differential immune responses to COVID-22 in peripheral and lung revealed by single-cell RNA sequencing. Cell discovery 2020 (PMID 33101705) | NKp33 Receptor Upregulation in Salivary Glands of Sjögren's Syndrome Characterizes Ectopic Lymphoid Structures and Is Restricted by Rituximab Treatment. Frontiers in immunology 2021 (PMID 34594326) | Lysosomal exocytosis of HSP70 stimulates monocytic BMP6 expression in Sjögren's syndrome. The Journal of clinical investigation 2022 (PMID 35113815)
Tissue: Salivary gland
Condition: normal

Marker genes (3):
- MS4A1 (membrane spanning 4-domains A1): reported as CD20; experiment (PMID 25177110, 34594326)
- CD79A (CD79a molecule): experiment (PMID 33101705)
- CD19 (CD19 molecule): experiment (PMID 35113815)
